GO term: 4-alpha-glucanotransferase activity
Species: Dictyostelium discoideum
Database: Gene Ontology annotations
Description: Catalysis of the transfer of a segment of a (1->4)-alpha-D-glucan to a new 4-position in an acceptor, which may be glucose or (1->4)-alpha-D-glucan.
Identifier: GO:0004134
Parent terms: is a hexosyltransferase activity
Aspect: molecular function
Evidence codes: IBA biological aspect of ancestor; IEA electronic annotation

Genes annotated directly (2):
- agl (glycogen debranching enzyme): enables, IEA; IBA
- DDB_G0284259 (hypothetical protein): enables, IEA
